Ullrich congenital muscular dystrophy
Rattus norvegicus, Alliance of Genome Resources disease annotations

A congenital muscular dystrophy that is characterized by congenital weakness, hypotonia, proximal joint contractures, marked hyperlaxity of the distal joints, with a loss of ambulation (if achieved) and uniform respiratory insufficiency during childhood that has material basis in mutations in COL6A1, COL6A2 and COL6A3 genes.

Identifier: DOID:0050558
Synonyms: late onset scleroatonic familial myopathy; muscular dystrophy, Ullrich type; scleroatonic muscular dystrophy; UCMD; Ullrich disease; Ullrich scleroatonic muscular dystrophy
Parent terms: is a autosomal dominant disease; is a autosomal recessive disease; is a Sclerosis; is a Collagen VI-related Myopathy
Child terms with annotated genes: Ullrich congenital muscular dystrophy 1B (1); Ullrich congenital muscular dystrophy 1C (1); Ullrich congenital muscular dystrophy 1A (1); Ullrich congenital muscular dystrophy 2 (1)
Evidence codes: IEA electronic annotation

Associated genes (2):
- Col6a1 (collagen type VI alpha 1 chain): implicated via orthology, IEA based on Col6a1 (Mmu)
- Col6a3 (collagen type VI alpha 3 chain): implicated via orthology, IEA based on Col6a3 (Mmu), col6a3 (Dre)

Further genes annotated to more specific terms (2):
Col12a1, Col6a2
